Organism: Rattus norvegicus
Source: miEAA, miRBase Seed family mature

microRNAs (1):
rno-miR-493-5p

microRNA set: UGUACAU
